Organism: Mus musculus
Source: Enrichr library MGI Mammalian Phenotype Level 4 2024
Set type: genes associated with a phenotype
Resource: http://www.informatics.jax.org/

Genes (15):
Ebf2, Arhgap1, Notch2, Ibsp, Tshr, Slc24a3, Sfrp4, Pls3, Kl, Ppib, Tent5a, Snx10, Pax8, Clec11a, Fgfr3

Gene list: Decreased Femur Compact Bone Thickness MP:0013624
